GO term: regulation of gene expression
Species: Sus scrofa
Database: Gene Ontology annotations
Description: Any process that modulates the frequency, rate or extent of gene expression. Gene expression is the process in which a gene's coding sequence is converted into a mature gene product (protein or RNA).
Identifier: GO:0010468
Parent terms: is a regulation of macromolecule biosynthetic process
Regulates: regulates gene expression
Child terms with annotated genes: regulation of cytokine production (435); pre-B cell allelic exclusion (3); regulation of production of molecular mediator of immune response (86); regulation of DNA-templated transcription (2478); post-transcriptional regulation of gene expression (570); positive regulation of gene expression (651); negative regulation of gene expression (851); signal transduction involved in regulation of gene expression (3); regulation of heterochromatin formation (11); circadian regulation of gene expression (40); epigenetic regulation of gene expression (183); regulation of RNA splicing (113); regulation of post-transcriptional gene silencing (17); regulation of gene silencing by regulatory ncRNA (22); regulation of mRNA catabolic process (137); regulation of mitochondrial gene expression (28); regulation of oxytocin production (1); negative regulation of transcription initiation-coupled chromatin remodeling (2); regulation of protein maturation (25); regulation of rRNA processing (11); regulation of tRNA processing (1)
Aspect: biological process
Further genes annotated only to more specific terms: 3513
Evidence codes: IBA biological aspect of ancestor; IEA electronic annotation; ISS sequence or structural similarity

Genes annotated directly (3):
- ID2 (inhibitor of DNA binding 2): acts upstream of negative effect, ISS
- TCF19 (transcription factor 19): involved in, IEA; IBA
- TGFBR1 (transforming growth factor beta receptor 1): involved in, ISS

Genes annotated directly: involved in, IEA (148):
- SRPK2 (SRSF protein kinase 2)
- CD40LG (CD40 ligand)
- TXK (TXK tyrosine kinase)
- ZNF512 (zinc finger protein 512)
- TET3 (tet methylcytosine dioxygenase 3)
- HMGA1 (high mobility group AT-hook 1)
- ZNF239 (zinc finger protein 239)
- BAP1 (BRCA1 associated deubiquitinase 1)
- AFF2 (ALF transcription elongation factor 2)
- TSHZ2 (teashirt zinc finger homeobox 2)
- NCL
- NFAT5 (nuclear factor of activated T cells 5)
- BEND6 (BEN domain containing 6)
- RORC (RAR related orphan receptor C)
- IL23A (interleukin 23 subunit alpha)
- LBH (LBH regulator of Wnt signaling pathway)
- ACVR1B (activin A receptor type 1B)
- CD40 (CD40 molecule)
- TTC5 (tetratricopeptide repeat domain 5)
- EXOSC10 (exosome component 10)
- RELA (RELA proto-oncogene, NF-kB subunit)
- NPAS2 (neuronal PAS domain protein 2)
- TFDP1 (transcription factor Dp-1)
- LRPPRC (leucine rich pentatricopeptide repeat containing)
- TSHZ1 (teashirt zinc finger homeobox 1)
- ZNF683 (zinc finger protein 683)
- ATP1B1 (ATPase Na+/K+ transporting subunit beta 1)
- SRCAP (Snf2 related CREBBP activator protein)
- DAXX (death domain associated protein)
- JAG1 (jagged canonical Notch ligand 1)
- DNMT3A (DNA methyltransferase 3 alpha)
- CBX3 (chromobox 3)
- RORB (RAR related orphan receptor B)
- RIPK3 (receptor interacting serine/threonine kinase 3)
- EXOSC3 (exosome component 3)
- HRG (histidine rich glycoprotein)
- HMGA2 (high mobility group AT-hook 2)
- KDM8 (lysine demethylase 8)
- GNB3 (G protein subunit beta 3)
- LOC100359361 (high mobility group AT-hook 2-like)
- MDM2 (MDM2 proto-oncogene)
- MDFIC2 (MyoD family inhibitor domain containing 2)
- ZNF142 (zinc finger protein 142)
- DDX21 (DExD-box helicase 21)
- ROCK1 (Rho associated coiled-coil containing protein kinase 1)
- CRKL (CRK like proto-oncogene, adaptor protein)
- ASH2L (ASH2 like, histone lysine methyltransferase complex subunit)
- NELL1 (neural EGFL like 1)
- NR1D1 (nuclear receptor subfamily 1 group D member 1)
- ATRAID (all-trans retinoic acid induced differentiation factor)
- POU1F1 (POU class 1 homeobox 1)
- NOTCH4 (notch receptor 4)
- CBX1 (chromobox 1)
- PIAS4 (protein inhibitor of activated STAT 4)
- INSR (insulin receptor)
- TET1 (tet methylcytosine dioxygenase 1)
- GLI3 (GLI family zinc finger 3)
- TTC21B (tetratricopeptide repeat domain 21B)
- DRD3 (dopamine receptor D3)
- LOC100520720 (uncharacterized LOC100520720)
- AFF1 (ALF transcription elongation factor 1)
- WNT3A (Wnt family member 3A)
- KAT5 (lysine acetyltransferase 5)
- JMJD4 (jumonji domain containing 4)
- SAV1 (salvador family WW domain containing protein 1)
- MYOD1 (myogenic differentiation 1)
- DOT1L (DOT1 like histone lysine methyltransferase)
- UPF1 (UPF1 RNA helicase and ATPase)
- LOC102165761 (heterogeneous nuclear ribonucleoprotein U)
- PSEN1 (presenilin 1)
- CDK4 (cyclin dependent kinase 4)
- AFF4 (ALF transcription elongation factor 4)
- HIF1A (hypoxia inducible factor 1 subunit alpha)
- ZNF319 (zinc finger protein 319)
- METTL23 (methyltransferase like 23)
- PCGF5 (polycomb group ring finger 5)
- RO60 (Ro60, Y RNA binding protein)
- KMT2E (lysine methyltransferase 2E (inactive))
- CLOCK (clock circadian regulator)
- CIAO3 (cytosolic iron-sulfur assembly component 3)
- ABL1 (ABL proto-oncogene 1, non-receptor tyrosine kinase)
- GLI2 (GLI family zinc finger 2)
- MDFI (MyoD family inhibitor)
- CUL3 (cullin 3)
- STK3 (serine/threonine kinase 3)
- NFKB1 (nuclear factor kappa B subunit 1)
- PKP3 (plakophilin 3)
- ZNF512B (zinc finger protein 512B)
- AFF3 (ALF transcription elongation factor 3)
- ZNF251 (zinc finger protein 251)
- USP16 (ubiquitin specific peptidase 16)
- HNRNPAB (heterogeneous nuclear ribonucleoprotein A/B)
- TNFRSF1A (TNF receptor superfamily member 1A)
- GLI1 (GLI family zinc finger 1)
- DNMT3L (DNA methyltransferase 3 like)
- TRIM38 (tripartite motif containing 38)
- IL17F (interleukin 17F)
- ZBTB16 (zinc finger and BTB domain containing 16)
- MC1R (melanocortin 1 receptor)
- LOC110261334
- FGFR4 (fibroblast growth factor receptor 4)
- TENT2 (terminal nucleotidyltransferase 2)
- KAT2A (lysine acetyltransferase 2A)
- INSM1 (INSM transcriptional repressor 1)
- DNMT3B (DNA methyltransferase 3 beta)
- ZNF197 (zinc finger protein 197)
- RORA (RAR related orphan receptor A)
- TFDP2 (transcription factor Dp-2)
- CBX5 (chromobox 5)
- TNRC6C (trinucleotide repeat containing adaptor 6C)
- TSHZ3 (teashirt zinc finger homeobox 3)
- MARF1 (meiosis regulator and mRNA stability factor 1)
- RELB (RELB proto-oncogene, NF-kB subunit)
- SNIP1 (Smad nuclear interacting protein 1)
- NFKBIL1 (NFKB inhibitor like 1)
- PDGFB (platelet derived growth factor subunit B)
- SRI (sorcin)
- REL (REL proto-oncogene, NF-kB subunit)
- PTPRC (protein tyrosine phosphatase receptor type C)
- MCPH1 (microcephalin 1)
- NIPBL (NIPBL cohesin loading factor)
- VHL (von Hippel-Lindau tumor suppressor)
- RBM39 (RNA binding motif protein 39)
- KLF15 (KLF transcription factor 15)
- TSC22D3 (TSC22 domain family member 3)
- TNFRSF11A (TNF receptor superfamily member 11a)
- PROX1 (prospero homeobox 1)
- STOX1 (storkhead box 1)
- AHR (aryl hydrocarbon receptor)
- IL17A (interleukin 17A)
- PHOX2B (paired like homeobox 2B)
- PCBP4 (poly(rC) binding protein 4)
- KAT2B (lysine acetyltransferase 2B)
- LRRK2 (leucine rich repeat kinase 2)
- RBL1 (RB transcriptional corepressor like 1)
- A0A286ZIN8
- CDK6 (cyclin dependent kinase 6)
- EIF1 (eukaryotic translation initiation factor 1)
- APLNR (apelin receptor)
- ANKRD2 (ankyrin repeat domain 2)
- MET (MET proto-oncogene, receptor tyrosine kinase)
- EIF1B (eukaryotic translation initiation factor 1B)
- TRIM32 (tripartite motif containing 32)
- PRMT6 (protein arginine methyltransferase 6)
- ATM (ATM serine/threonine kinase)
- CDH1 (cadherin 1)
- IRAK1 (interleukin 1 receptor associated kinase 1)
- MDFIC (MyoD family inhibitor domain containing)

Genes annotated directly: involved in, IBA (74):
ADNP2 ZNF250 A0A5G2RAY6 NAALAD2 DHH F1STP5 A0A5G2QZ51 TRIM39 TRIM6 A0A287A550 LOC100519606 KDM4A LOC106504368 RFPL4B LOC100517524 JARID2 TARDBP A0A287A468 PRDM12 YBX2 KDM6B A0A5G2QHU7 HNRNPD A0A287BJ29 UNCX
A0A5G2QG31 A0A5G2R376 C1D A0A8W4FPJ7 PRDM6 F1RWB7 KDM4B ANKRA2 KDM4C TOB2 A0A287AC28 I3LDQ8 A0A5G2R0J5 TRIM34 ZNF605 A0A287B9F8 CGGBP1 IHH LOC100737304 LOC106508184 HMG20A HNRNPDL A0A287BQY7 NFKBIZ TRIM4
NKAPL A0A287AP59 TRIM58 LOC100512544 PRDM4 KDM6A A0A8W4FF37 TRIM21 CHD6 HMG20B A0A5G2QLC1 NFKBID DPPA5 A0A8W4FLW3 A0A5G2QVZ7 CHD7 SHH TRIM68 A0A5G2QYW9 I3L8Y1 LOC733579 ZFP92 TRIM17 PRDM13

Genes annotated directly: involved in, IBA; IEA (5):
ADNP, ATXN7L3B, F1SHL4, SETD2, TRIM44

Complexes and other annotated entities (21):
- lncRNA (ENSSSCG00000041282.2): involved in, IEA
- lncRNA (ENSSSCG00005012361.1): involved in, IEA
- lncRNA (ENSSSCG00005012368.1): involved in, IEA
- lncRNA (ENSSSCG00015072253.1): involved in, IEA
- lncRNA (ENSSSCG00025025069.1): involved in, IEA
- lncRNA (ENSSSCG00030035352.1): involved in, IEA
- lncRNA (ENSSSCG00035034428.1): involved in, IEA
- lncRNA (ENSSSCG00050015249.1): involved in, IEA
- lncRNA (ENSSSCG00060059267.1): involved in, IEA
- lncRNA (ENSSSCG00065037922.1): involved in, IEA
- sRNA (ENSSSCG00070001474.1): involved in, IEA
- sRNA (ENSSSCG00070001485.1): involved in, IEA
- sRNA (ENSSSCG00070001488.1): involved in, IEA
- sRNA (ENSSSCG00070001495.1): involved in, IEA
- sRNA (ENSSSCG00070001498.1): involved in, IEA
- sRNA (ENSSSCG00070001504.1): involved in, IEA
- sRNA (ENSSSCG00070004744.1): involved in, IEA
- sRNA (ENSSSCG00070015317.1): involved in, IEA
- sRNA (ENSSSCG00070015320.1): involved in, IEA
- sRNA (ENSSSCG00070021535.1): involved in, IEA
- sRNA (ENSSSCG00070029464.1): involved in, IEA
